Deformed forearm bones
Homo sapiens, Human Phenotype Ontology gene annotations

Identifier: HP:0003959
Parent terms: is a Abnormal forearm bone morphology
Child terms with annotated genes: Deformed radius (3)

Genes with this phenotype in their diseases (2):
- EXT1 (exostosin glycosyltransferase 1): Multiple osteochondromas (ORPHA:321, frequent)
- EXT2 (exostosin glycosyltransferase 2): Multiple osteochondromas (ORPHA:321, frequent)

Further genes annotated to more specific terms (1):
- TBX3 (T-box transcription factor 3)
